Structure: ABplaa
Species: Caenorhabditis elegans
Database: Alliance of Genome Resources curated wild-type expression
Description: embryonic cell
Identifier: WBbt:0006121
Parent terms: is a embryonic cell

Genes expressed here (21):
- ten-1 (EGF-like domain-containing protein;Teneurin-1;Tox-GHH domain-containing protein): (Nematoda Life Stage, in situ reporter) PMID:15936327
- tbx-8 (T-box transcription factor tbx-8): (Nematoda Life Stage, RNA in situ) PMID:15066124
- glp-1 (glp-1/Notch intracellular domain): (Nematoda Life Stage, immunohistochemistry) PMID:8168128
- plp-1 (Transcriptional activator plp-1): (Nematoda Life Stage, immunohistochemistry) PMID:19084000
- sdz-36 (SKN-1 Dependent Zygotic transcript): (Nematoda Life Stage, in situ reporter) PMID:15581881
- elt-6 (Transcription factor elt-6): (Nematoda Life Stage, in situ reporter) PMID:11532911
- pes-1 (Forkhead box protein pes-1): (Nematoda Life Stage, in situ reporter) PMID:8162851
- sdz-4 (F-box domain-containing protein): (Nematoda Life Stage, in situ reporter) PMID:15581881
- cnd-1 (Neurogenic differentiation factor 1): (Nematoda Life Stage, in situ reporter) PMID:10976055; (Nematoda Life Stage, in situ reporter) PMID:18587405
- sdz-33 (F-box associated domain-containing protein sdz-33): (Nematoda Life Stage, in situ reporter) PMID:15581881
- sun-1 (Sun domain-containing protein 1): (Nematoda Life Stage, immunohistochemistry) PMID:15100407
- egl-18 (Putative transcription factor egl-18): (Nematoda Life Stage, in situ reporter) PMID:11532911
- unc-40 (Netrin receptor unc-40): (Nematoda Life Stage, in situ reporter) PMID:8861903
- ceh-43 (Homeobox domain-containing protein;Homeobox protein ceh-43): (Nematoda Life Stage, in situ reporter) PMID:11747075
- inx-3 (Innexin-3): (Nematoda Life Stage, immunohistochemistry) PMID:12679112
- tbx-9 (T-box transcription factor tbx-9): (Nematoda Life Stage, RNA in situ) PMID:15066124
- mes-3 (Polycomb protein mes-3): (Nematoda Life Stage, immunohistochemistry) PMID:11729149
- ceh-16 (Homeobox protein engrailed-like ceh-16): (Nematoda Life Stage, in situ reporter) PMID:15659483
- mrg-1 (Mortality factor related protein 1): (Nematoda Life Stage, immunohistochemistry) PMID:17215300
- nhr-2 (Nuclear hormone receptor family member nhr-2): (Nematoda Life Stage, immunohistochemistry) PMID:9133437; (Nematoda Life Stage, in situ reporter) PMID:9133437
- scc-1 (Sister chromatid cohesion protein 1): (Nematoda Life Stage, immunohistochemistry) PMID:12808038
